Organism: Homo sapiens
Source: DSigDB
Evidence: ChEMBL activity

Targets (5):
- CYP1A2 (cytochrome P450 family 1 subfamily A member 2)
- CYP2C19 (cytochrome P450 family 2 subfamily C member 19)
- CYP2C9 (cytochrome P450 family 2 subfamily C member 9)
- CYP2D6 (cytochrome P450 family 2 subfamily D member 6 (gene/pseudogene))
- CYP3A4 (cytochrome P450 family 3 subfamily A member 4)

Compound: pyrazinamide
